# TGIF2 (TGFB induced factor homeobox 2)

Organism: Homo sapiens
Source: ChEA3 tissue library, osteoblast
Content: genes co-expressed with the factor in samples of this tissue

Co-expressed genes (300):
RP11-722G7.1, ZCCHC18, MEX3A, SALL2, TEAD2, MARCKSL1, NARS2, ZNF629, EFNB3, CCDC85C, SOX11, ZNF48, DCAF7, ABCG4, DHX33, RASSF5, GBP1, MTA2, C1orf226, RAG1, PLEKHG3, KDM1A, ZNF853, FAM171A2, TMSB4X,
SMARCA5, POLR1B, FLI1, IDH2, CAND2, ZNF609, TRIM5, KRT80, RBP1, EPHB4, CELSR2, EDC4, B4GALT5, ZNF346, MYH10, ZNF488, PATZ1, TRIM6, PARP1, GPC2, LBR, HNRNPK, ESPNL, ZNF764, IGF2BP1,
CTPS2, NACAD, NOLC1, ZNF689, ZBTB18, RGS12, SMARCC1, ACTB, KNOP1, MYH9, VANGL2, FUBP1, ZFPM2, NUAK2, DDX52, ADAR, BCAM, VSIG2, CBX2, NXN, NONO, KCNMB4, WDR5, RRP1B, PRUNE1,
GOLGA8H, CSTF2T, AJUBA, PABPC4L, NECTIN2, ABCE1, NRARP, GTPBP3, KCNJ4, PIM1, ZC4H2, TMEM132A, GPRIN2, FOXO3B, SEMA4G, AL078584.1, TEAD4, CASKIN2, IL32, FOXK2, NIPAL1, MEIS2, KLHL23, MTF2, CCDC117,
RTN2, GDF7, SPTBN2, TTF2, PHACTR4, PALD1, PACSIN3, LZTS1, GRIP1, LPAR5, ZSCAN2, STK26, PODXL2, RAB9B, CAMK2G, ELAVL1, ARAP3, AMER1, GYG2, NUP160, KDM3B, CSRP2, PLAGL2, HEATR3, CNOT6,
SLC25A25, NAA40, H2BW2, CS, DBNDD1, KLHL25, LL0XNC01-240C2.1, WDCP, CTNNBIP1, GTF2E1, ZNF512B, NOS1AP, USP2, MARS2, NEU3, VHL, DBN1, COIL, ZNF74, LAD1, CORO1A, AC107983.4, IGSF3, HNRNPR, KIF2A,
KLF14, FXYD6, NTF3, MYRF, ZNF703, CD37, TSPOAP1, JPT1, MRTFA, SLC19A1, SKP2, SLC25A23, STMN3, DDX10, ETV6, BLMH, SLC27A2, KBTBD6, RBBP4, SLITRK3, FBXO46, NDRG4, TSPAN9, TLDC2, GCDH,
SOWAHA, REPIN1, CBX1, TMEM108, INPP5J, ASIC1, CNN2, STAT5B, RP11-315D16.2, NUCKS1, LSG1, CHST10, ZBTB39, MAML1, KPNA2, TOMM40L, NAA15, LARS2, HDAC2, SH3BP1, LIMD2, SEMA3D, CDH24, CGN, DLL1,
RNPS1, SMARCA4, MTNAP1, SLC22A31, POLR1E, PRDM13, IPO9, SMARCB1, VASH2, HNRNPF, SINHCAF, PRKX, GTF3C2, BAZ1A, PFAS, INPP5A, ZNF821, CYP1A1, SOX15, TMEM121, GAGE12J, RBBP7, EBF4, HYAL2, AGRN,
IGFBPL1, ATG4D, COL2A1, GAL3ST4, SCGB1C1, TRDV2, KLHDC8B, PKNOX2, AQP3, CDC42EP4, BCAN, ZMYM3, BHLHE23, CARD18, GRPEL2P3, IGHV7-81, IGLC3, OR2AT2P, OR7E163P, RP11-273P3.1, RP11-63E5.1, MARK2, BCORL1, GABRQ, SPINDOC,
ECEL1P2, ILF3, URB2, GTF3C4, ABC7-42404400C24.1, MACROH2A2, NNAT, TAF5, UBQLN4, RP5-862P8.2, RP5-860F19.8, POLR1A, ALDH1B1, AHCYP3, TEX15, CRKL, LAPTM4B, TRAF4, PGAP4, RIPOR2, CKMT1B, SLC5A6, SYNGR1, TRIM28, TMEM25,
WDR33, PPP1CC, POLR3E, LYPD6, PLCH1, CYP2J2, HNRNPU, SEPHS1, SRPK1, KANSL2, CDC23, MSLN, FZD2, MGAT5B, FGFR4, AKAP1, ZNF618, NUP153, WNK2, PRMT9, ZNF711, PIP5K1A, PSME3, CAD, HCFC1
